# fructose-1-phosphate aldolase activity

Organism: Rattus norvegicus
Source: Gene Ontology annotations
Aspect: molecular function
Evidence codes: IBA biological aspect of ancestor; IEA electronic annotation; ISO sequence orthology; ISS sequence or structural similarity

Catalysis of the reaction: beta-D-fructose-1-phosphate = D-glyceraldehyde + dihydroxyacetone phosphate.

Genes annotated directly (1):
- Aldob (aldolase, fructose-bisphosphate B): enables, ISS; IBA; IEA; ISO

Identifier: GO:0061609
Parent terms: is a aldehyde-lyase activity
